Organism: Homo sapiens
Source: ChEA3, ARCHS4 co-expression library
Content: the 300 genes whose expression follows the factor's most closely across public RNA-seq samples

Co-expressed genes (300):
FMNL3, DOT1L, KDM6B, EGR2, SH2B3, CD83, TRAF1, REL, TNFSF14, EGR3, CD86, LCP2, NR4A3, PIM3, CCL3, NFKBID, TRIB1, IPCEF1, CD84, CH25H, MAFB, TNF, ARID5A, NFKB2, PLK3,
IRAK2, CCL4, TIPE3, PHB1P2, SH3BP2, CSF1R, C1QC, C3AR1, CSF1, ZNFX1, RAB7B, ICOSLG, MYO9B, CCL3L3, RELB, NFATC1, ITGAX, CCL2, PLAUR, OLR1, RAPGEF1, PTPRE, CSF2RA, RHBDF2, SPHK1,
LILRB4, CXCL16, HIVEP2, NRROS, AMPD3, TNFRSF1B, MAP2K3, TRAF3, NFKBIE, ICAM1, TRPM2, CHST11, CCL4L2, SLC43A3, PPAN-P2RY11, GPR84, PTPN6, SLCO2B1, CSRNP1, DOCK10, CD68, IL1B, KMT2D, OCSTAMP, TREM2,
RASSF5, MEF2D, PIK3R5, SRCAP, BHLHE41, SPP1, CD4, ARHGAP31, ANKRD44, SH3TC1, POLR2KP1, VSIG4, FCGR1A, SLC2A5, MLLT6, MAN2B1, HAVCR2, RNASET2, LILRB1, ADGRE2, FBRS, ARHGEF2, SLC15A3, WDFY4, ZC3H12A,
C1QA, ABL2, PARVG, PLEK, PALD1, CCR5, DOCK4, LAPTM5, PPARD, BACH2, ZMIZ1, FCGRT, IER5, NAB2, CCR1, TGFB1, PRPF40B, SLAMF1, ADAM28, DUSP8P5, RILPL2, GPR132, SLC11A1, HBEGF, PFKFB3,
LY86, KCNN4, FCGR1BP, FFAR4, STAB1, TICAM1, MSR1, TYROBP, C5AR1, PLD4, FERMT3, STK10, NFKB1, RUNX1, RELT, SLC43A2, CFLAR, USP12, KCNK13, DOCK2, SPEN, TMIGD3, EMILIN2, ITGB2, BICDL1,
IRF5, PAX5, CRTC2, IL1RN, SIRPA, P2RX4, MOB3C, MICAL1, NR4A1, PPP1R18, RIN3, BTBD19, ETS2, NINJ1, PLXDC2, KLHL6, IL21R, LGALS9, CTSB, SIGLEC10, IRF4, PLEKHO1, LGMN, MMP19, IFNGR2,
WDR91, STAT5A, SFMBT2, APBB1IP, STAT6, LIMK1, DENND4B, FOLR2, SLC9A9, GPX1P1, BCAR3, LAIR1, KRTAP5-8, TNIP3, SGK1, IER3, SPDYE16, TNFAIP8, PTPRJ, BCL2, GPR34, VASH1, ZMIZ2, LAT2, ADH5,
PLCB2, CD274, BTG2, LHFPL2, TLR2, GBP2, TMEM106A, ATF3, AHRR, SLC12A6, CCR4, SRC, PTPN7, PGGHG, FAM186B, MSC, CD53, AIF1, SZT2, CHSY1, CD74, ANKH, RASGEF1C, STX11, FNIP2,
HLX, SIGLEC9, TNIP1, CARMIL2, DOCK8, MTSS1, HCLS1, DUSP5, RREB1, LILRB5, IL10RA, NCOR2, LCP1, OTUD4, RGS16, PTK2B, NPIPB11, IL4R, CIITA, LPCAT2, KMT2B, ITGAM, C1QB, FNBP1, INSIG1,
DUSP6, KCNAB2, CEBPB, PLEKHO2, SEMA6B, SPN, LRRC8C, EBI3, MS4A7, REXO1, BIN1, SOCS3, FOSL2, B3GNT5, BCL6, AP1B1, KCNQ1, PRSS51, FCER1G, AHCY, P2RX7, HLA-DMA, EHD1, ABCD1, NPL,
GFOD1, LDLRAD4, PPP1R15A, MUCL3, PRKCD, GPX1, ARHGAP26, PSD4, SLAMF8, PPRC1, RNF19B, CTSZ, SIK3, ASTL, PRDX6, IMPDH1P10, IFI30, SIGLEC8, MEF2A, PLEKHM2, ZC3H12D, MAML2, CCNG1, TBXAS1, LPXN

Transcription factor: HIVEP3 (HIVEP zinc finger 3)
